Relations of Homo sapiens TMEM232 in curated interaction databases, through Pathway Commons

TMEM232 interacts with EIF4B (BioGRID) [PMID 29228324]; G3BP1 (IntAct/BioGRID) [PMID 24981860]; SMC3 (IntAct/BioGRID) [PMID 30021884].